Organism: Caenorhabditis elegans
Source: WormBase phenotype annotations
Further genes annotated only to more specific terms: 778

Genes whose perturbation gives this phenotype (50):
- ags-3 (Activator of G protein signaling;TPR_REGION domain-containing protein;Tetratricopeptide repeat protein 28): (RNAi) WBPaper00025087
- ape-1 (Apoptotic enhancer 1 protein): (RNAi) WBPaper00005698
- asp-1 (Aspartic protease 1): (RNAi) WBPaper00005513
- asp-2 (Peptidase A1 domain-containing protein): (RNAi) WBPaper00005513
- asp-3 (Aspartic protease 3): (RNAi) WBPaper00005513
- asp-4 (Aspartic protease 4): (RNAi) WBPaper00005513
- asp-5 (Peptidase A1 domain-containing protein): (RNAi) WBPaper00005513
- asp-6 (Aspartic protease 6): (RNAi) WBPaper00005513
- atm-1 (Serine/threonine-protein kinase ATM): (allele) WBPaper00055089
- B0280.17 (K Homology domain-containing protein): (RNAi) WBPaper00025087
- bec-1 (Beclin homolog): (RNAi) WBPaper00026705
- brc-1 (Breast cancer type 1 susceptibility protein homolog;RING-type E3 ubiquitin transferase BRCA1): (RNAi) WBPaper00006342
- brd-1 (BRCA1-associated RING domain protein 1): (RNAi) WBPaper00006342
- C23H5.10 (ncRNA): (RNAi) WBPaper00005513
- car-1 (Protein LSM14 homolog car-1): (RNAi) WBPaper00026857
- cdc-42 (Cell division control protein 42 homolog): (allele) WBPaper00045004; (RNAi) WBPaper00045004
- ced-3: (RNAi) WBPaper00025002
- ced-4: (allele) WB:WBVar00090403; (RNAi) WBPaper00024253
- ced-9 (Apoptosis regulator ced-9): (allele) WB:WBVar00090305; (allele) WB:WBVar00090306; (allele) WB:WBVar00090307; 1 more
- cgh-1 (ATP-dependent RNA helicase cgh-1): (RNAi) WBPaper00004905
- clp-1 (Calpain clp-1): (RNAi) WBPaper00005513
- clp-3 (Calpain catalytic domain-containing protein): (RNAi) WBPaper00005513
- clp-4 (Calpain clp-4): (RNAi) WBPaper00005513
- clp-6 (Calpain catalytic domain-containing protein): (RNAi) WBPaper00005513
- clp-7 (Calpain catalytic domain-containing protein): (RNAi) WBPaper00005513
- cps-6 (Endonuclease G, mitochondrial): (RNAi) WBPaper00004743
- deg-1 (Degenerin deg-1): (allele) WBPaper00002711
- dyn-1 (Dynamin): (RNAi) WBPaper00027659
- gdi-1 (Rab GDP dissociation inhibitor): (RNAi) WBPaper00025087
- ggtb-1 (putative geranylgeranyl transferase type-2 subunit beta): (RNAi) WBPaper00025087
- icd-1 (Transcription factor BTF3 homolog): (RNAi) WBPaper00041512
- K04C2.t3 (tRNA-Lys): (RNAi) WBPaper00006342
- lin-24 (CABIT domain-containing protein;Immunoglobulin E-set;Iron-sulfur cluster assembly accessory protein): (allele) WBPaper00000762
- lin-33 (Ras-associating domain-containing protein): (allele) WBPaper00000762
- lmd-3 (LysM domain-containing protein;Oxidation resistance protein 1): (allele) WBPaper00045309
- M57.2 (Geranylgeranyl transferase type-2 subunit alpha;Protein geranylgeranyltransferase type II): (RNAi) WBPaper00025087
- pifk-1A (1-phosphatidylinositol 4-kinase;PhosphoInositide Four Kinase (PI-4 Kinase)): (RNAi) WBPaper00025087
- rab-5 (small monomeric GTPase): (RNAi) WBPaper00025087
- rab-7 (Ras-related protein Rab-7a): (RNAi) WBPaper00025087
- rpoa-2 (DNA-directed RNA polymerase I subunit RPA2 homolog): (allele) WBPaper00044530
- srgp-1 (Rho-GAP domain-containing protein): (allele) WBPaper00045004
- tra-3 (Calpain-5): (RNAi) WBPaper00005513
- vps-11 (Vacuolar protein sorting-associated protein 11 homolog): (RNAi) WBPaper00025087
- vps-16 (Vacuolar protein sorting-associated protein 16 homolog): (RNAi) WBPaper00025087
- vps-18 (Vacuolar protein sorting-associated protein 18 homolog): (RNAi) WBPaper00025087
- vps-39 (CNH domain-containing protein;Vacuolar protein sorting-associated protein 39 homolog): (RNAi) WBPaper00025087
- vps-41 (Vacuolar protein sorting-associated protein 41 homolog): (RNAi) WBPaper00025087
- wah-1 (Pyr_redox_2 domain-containing protein): (RNAi) WBPaper00005558
- Y34B4A.2 (UV radiation resistance-associated gene protein-like): (RNAi) WBPaper00025087
- Y77E11A.23 (TransThyretin-Related family domain): (RNAi) WBPaper00005513

Phenotype: cell death variant
Animals exhibit variations in any of the processes that lead to the termination of vital functions of a cell.
Identifier: WBPhenotype:0000729
Parent terms: is a cell physiology phenotype
Child terms with annotated genes: cell degeneration (32); necrotic cell death variant (34); programmed cell death variant (765); induced cell death variant (17); cell death increased (169); cell death decreased (264)
